Primary Ovarian Insufficiency 20
Rattus norvegicus, Rat Genome Database disease ontology annotations

Characterized by female infertility due to secondary amenorrhea. Caused by homozygous mutation in the MSH4 gene on chromosome 1p31.

Identifier: DOID:9002716
Synonyms: POF20; premature ovarian failure 20
Parent terms: is a primary ovarian insufficiency
Evidence codes: ISO sequence orthology

Genes annotated directly (1):
- Msh4 (mutS homolog 4): ISO from OMIM; ISO from ClinVar PMID:25741868
